microRNA set: artery development (GO:0060840)
Species: Mus musculus
Database: miEAA, GO Annotations indirect mature

microRNAs (28):
- mmu-miR-410-3p
- mmu-miR-3470b
- mmu-miR-205-5p
- mmu-miR-93-5p
- mmu-miR-26a-5p
- mmu-miR-687
- mmu-miR-126a-5p
- mmu-miR-344e-3p
- mmu-miR-17-5p
- mmu-miR-5101
- mmu-miR-3076-3p
- mmu-miR-3963
- mmu-miR-425-5p
- mmu-miR-106a-5p
- mmu-miR-20a-5p
- mmu-miR-223-3p
- mmu-miR-210-3p
- mmu-miR-669o-3p
- mmu-miR-155-5p
- mmu-miR-503-5p
- mmu-miR-669a-3-3p
- mmu-miR-324-5p
- mmu-miR-344d-3p
- mmu-miR-1264-3p
- mmu-miR-370-3p
- mmu-miR-451a
- mmu-miR-669a-3p
- mmu-miR-1912-3p
